Organism: Mus musculus
Source: Gene Ontology annotations
Aspect: molecular function
Evidence codes: IBA biological aspect of ancestor; IDA direct assay; IEA electronic annotation; IPI physical interaction; ISO sequence orthology; ISS sequence or structural similarity

Genes annotated directly (11):
- Cebpb (CCAAT/enhancer binding protein beta): enables, ISO; IEA
- Ets2 (Ets proto-oncogene 2, transcription factor): enables, ISO; IEA
- Fkbp4 (FK506 binding protein 4): enables, IDA PMID:7693550; IDA PMID:8341706
- Nr4a1: enables, IBA; ISO
- Nr4a2: enables, IPI with UniProtKB:P04150 PMID:15591535; IBA
- Nr4a3: enables, IBA; ISO
- Nrip1: enables, IBA; IEA; ISO
- Smad3 (SMAD family member 3): enables, IEA; ISO
- Stat5b (signal transducer and activator of transcription 5B): enables, IEA; ISO
- Tacc1 (transforming, acidic coiled-coil containing protein 1): enables, ISS; ISO
- Ywhah (tyrosine 3-monooxygenase/tryptophan 5-monooxygenase activation protein, eta polypeptide): enables, ISS; IEA; ISO

Genes annotated directly: enables, ISO (9):
- Ncor2
- Flt3 (FMS-like tyrosine kinase 3)
- Stat3 (signal transducer and activator of transcription 3)
- Ncoa6
- Ep300 (E1A binding protein p300)
- Pias2 (protein inhibitor of activated STAT 2)
- Psmc3ip (proteasome (prosome, macropain) 26S subunit, ATPase 3, interacting protein)
- Ncoa2
- Ipo13 (importin 13)

GO term: nuclear glucocorticoid receptor binding
Binding to a nuclear glucocorticoid receptor.
Identifier: GO:0035259
Parent terms: is a nuclear receptor binding
